Organism: Homo sapiens
Source: Rat Genome Database disease ontology annotations
Evidence codes: IAGP association of genotype and phenotype

Genes annotated directly (1):
- IL17F (interleukin 17F): IAGP from ClinVar; IAGP from OMIM; IAGP from ClinVar PMID:16199547; 5 more

Disease: Candidiasis, Familial, 6
Identifier: DOID:9002129
Synonyms: CANDF6; IL17F-RELATED CONDITION
Parent terms: is a chronic mucocutaneous candidiasis
